ESCRT III complex assembly (GO:1904902)
Homo sapiens, miEAA, GO Annotations indirect mature

microRNAs (1):
- hsa-miR-26b-5p
